REPS1
Homo sapiens, miEAA, miRTarBase mature

microRNAs (17):
- hsa-let-7a-5p
- hsa-let-7b-5p
- hsa-miR-1267
- hsa-miR-181a-2-3p
- hsa-miR-183-3p
- hsa-miR-193b-3p
- hsa-miR-2116-3p
- hsa-miR-221-5p
- hsa-miR-3128
- hsa-miR-423-5p
- hsa-miR-4452
- hsa-miR-4470
- hsa-miR-6509-3p
- hsa-miR-653-5p
- hsa-miR-6749-3p
- hsa-miR-6885-3p
- hsa-miR-8073
